Organism: Mus musculus
Source: CellMarker 2.0
Tissue: Intestine
Condition: normal

Marker genes (2):
- Hopx (HOP homeobox): experiment (PMID 31019301)
- Bmi1 (Bmi1 proto-oncogene, polycomb ring finger): experiment (PMID 31019301)

Cell type: Revival stem cell, Intestine
Papers: Single-cell transcriptomes of the regenerating intestine reveal a revival stem cell. Nature 2019 (PMID 31019301)
